exocyst localization
Xenopus tropicalis, Gene Ontology annotations

Any process in which an exocyst is transported to, or maintained in, a specific location. An exocyst is a protein complex peripherally associated with the plasma membrane that determines where vesicles dock and fuse.

Identifier: GO:0051601
Synonyms: establishment and maintenance of exocyst localization; exocyst localisation
Parent terms: is a protein-containing complex localization
Aspect: biological process
Evidence codes: IBA biological aspect of ancestor

Genes annotated directly: involved in, IBA (5):
tnfaip2, exoc3l2, exoc3l4, exoc3l1, exoc3
